# ebastine

Organism: Homo sapiens
Source: DSigDB
Evidence: PubChem bioassay activity

Targets (3):
- GMNN (geminin DNA replication inhibitor): Potency 11.8856 uM
- MTOR (mechanistic target of rapamycin kinase): Potency 4.6451 uM; Potency 20.7491 uM
- TDP1 (tyrosyl-DNA phosphodiesterase 1): Potency 5.9569 uM; Potency 11.8856 uM
